# MP:0005542 corneal vascularization

Organism: Mus musculus
Source: Enrichr library MGI Mammalian Phenotype 2017
Set type: genes associated with a phenotype

Genes (26):
- Barx2 (BarH-like homeobox 2)
- Bmal1 (basic helix-loop-helix ARNT like 1)
- Ccr5 (C-C motif chemokine receptor 5)
- Col4a1 (collagen, type IV, alpha 1)
- Cxcr2 (C-X-C motif chemokine receptor 2)
- Dstn (destrin)
- Eda (ectodysplasin-A)
- Fign (fidgetin)
- Flt1 (FMS-like tyrosine kinase 1)
- Foxc1 (forkhead box C1)
- Foxn1 (forkhead box N1)
- Ifnar1 (interferon (alpha and beta) receptor 1)
- Ifng (interferon gamma)
- Kat14 (lysine acetyltransferase 14)
- Klhl20 (kelch-like 20)
- Lgr4 (leucine-rich repeat-containing G protein-coupled receptor 4)
- Limk2 (LIM domain kinase 2)
- Lmx1b (LIM homeobox transcription factor 1 beta)
- Mcph1 (microcephaly, primary autosomal recessive 1)
- Myh9 (myosin, heavy polypeptide 9, non-muscle)
- Pax6 (paired box 6)
- Plg (plasminogen)
- Ppp1r13l (protein phosphatase 1, regulatory subunit 13 like)
- Pgf (placental growth factor)
- Spns2 (SPNS lysolipid transporter 2, sphingosine-1-phosphate)
- Vegfb (vascular endothelial growth factor B)
